Organism: Homo sapiens
Source: miEAA, GO Annotations indirect mature

microRNAs (459):
hsa-miR-3155a, hsa-miR-6891-3p, hsa-miR-5197-5p, hsa-miR-3175, hsa-miR-766-5p, hsa-miR-1271-5p, hsa-miR-548n, hsa-miR-4724-3p, hsa-miR-4511, hsa-miR-941, hsa-miR-3183, hsa-miR-4781-5p, hsa-miR-423-5p, hsa-miR-29a-5p, hsa-miR-24-3p, hsa-miR-3908, hsa-miR-378a-5p, hsa-miR-561-3p, hsa-miR-520e-3p, hsa-miR-4303, hsa-miR-1-3p, hsa-miR-302e, hsa-miR-3613-3p, hsa-miR-99a-5p, hsa-miR-1252-3p,
hsa-miR-142-5p, hsa-miR-4799-3p, hsa-miR-20a-5p, hsa-miR-3650, hsa-miR-6805-3p, hsa-miR-451b, hsa-miR-5197-3p, hsa-miR-522-3p, hsa-miR-7515, hsa-miR-6751-3p, hsa-miR-548e-5p, hsa-miR-6870-3p, hsa-miR-4775, hsa-miR-3187-3p, hsa-miR-615-3p, hsa-miR-372-3p, hsa-miR-206, hsa-miR-302f, hsa-miR-367-5p, hsa-miR-4699-3p, hsa-miR-4716-5p, hsa-miR-1233-5p, hsa-miR-27a-3p, hsa-miR-4732-5p, hsa-let-7b-5p,
hsa-miR-363-3p, hsa-miR-7106-5p, hsa-miR-513a-3p, hsa-miR-4703-5p, hsa-miR-5693, hsa-miR-3662, hsa-miR-106a-5p, hsa-miR-7111-5p, hsa-miR-16-5p, hsa-miR-4999-5p, hsa-miR-6747-3p, hsa-miR-583, hsa-miR-320a-3p, hsa-miR-21-5p, hsa-miR-6874-5p, hsa-miR-4761-5p, hsa-miR-6890-5p, hsa-miR-548ap-3p, hsa-miR-214-3p, hsa-miR-3675-5p, hsa-miR-548av-5p, hsa-miR-574-5p, hsa-miR-744-5p, hsa-miR-504-3p, hsa-miR-342-5p,
hsa-miR-32-5p, hsa-miR-223-3p, hsa-miR-7-2-3p, hsa-miR-5685, hsa-miR-3194-3p, hsa-miR-6499-3p, hsa-miR-3620-3p, hsa-miR-548c-3p, hsa-miR-3150a-3p, hsa-miR-373-5p, hsa-miR-519a-3p, hsa-miR-6826-3p, hsa-miR-122-5p, hsa-miR-148a-5p, hsa-miR-6891-5p, hsa-miR-1304-3p, hsa-miR-1248, hsa-miR-29b-2-5p, hsa-miR-4452, hsa-miR-3173-3p, hsa-miR-367-3p, hsa-miR-8062, hsa-miR-3681-5p, hsa-miR-3606-3p, hsa-miR-3663-5p,
hsa-miR-3622a-5p, hsa-miR-4778-3p, hsa-miR-1267, hsa-miR-519d-3p, hsa-miR-548t-5p, hsa-miR-6865-5p, hsa-miR-19a-3p, hsa-miR-4715-5p, hsa-miR-2861, hsa-miR-6815-5p, hsa-miR-15b-5p, hsa-miR-6825-5p, hsa-miR-5001-5p, hsa-miR-3074-3p, hsa-miR-6802-3p, hsa-miR-3170, hsa-miR-6768-3p, hsa-miR-93-5p, hsa-miR-6778-3p, hsa-miR-543, hsa-miR-7854-3p, hsa-miR-497-5p, hsa-miR-138-5p, hsa-miR-3144-3p, hsa-miR-299-5p,
hsa-miR-4755-3p, hsa-miR-27b-3p, hsa-miR-491-3p, hsa-miR-192-5p, hsa-miR-8485, hsa-miR-103a-3p, hsa-miR-30b-5p, hsa-miR-513c-3p, hsa-miR-642a-5p, hsa-miR-188-3p, hsa-miR-885-3p, hsa-miR-185-3p, hsa-miR-3162-3p, hsa-miR-107, hsa-miR-6802-5p, hsa-miR-5008-5p, hsa-miR-496, hsa-miR-4280, hsa-miR-4793-5p, hsa-miR-1976, hsa-miR-6742-5p, hsa-miR-135a-5p, hsa-miR-125a-5p, hsa-miR-6864-3p, hsa-miR-4760-5p,
hsa-miR-2355-5p, hsa-miR-1208, hsa-miR-137-3p, hsa-miR-6791-3p, hsa-miR-6861-3p, hsa-miR-92a-3p, hsa-miR-484, hsa-miR-3135b, hsa-miR-18a-5p, hsa-miR-221-3p, hsa-miR-4446-5p, hsa-miR-4796-3p, hsa-miR-3976, hsa-miR-215-5p, hsa-miR-548at-5p, hsa-miR-182-5p, hsa-miR-6795-3p, hsa-miR-6773-3p, hsa-miR-4492, hsa-miR-509-3-5p, hsa-miR-877-3p, hsa-miR-320c, hsa-miR-373-3p, hsa-miR-31-5p, hsa-miR-6131,
hsa-miR-342-3p, hsa-miR-1237-3p, hsa-miR-6760-3p, hsa-miR-490-3p, hsa-miR-5196-3p, hsa-miR-6754-3p, hsa-miR-3609, hsa-miR-3613-5p, hsa-miR-193b-3p, hsa-miR-4429, hsa-miR-520d-3p, hsa-miR-6796-5p, hsa-miR-4662a-5p, hsa-miR-4472, hsa-miR-7849-3p, hsa-miR-4463, hsa-miR-7-5p, hsa-miR-5582-5p, hsa-miR-6778-5p, hsa-miR-4508, hsa-miR-4779, hsa-miR-140-3p, hsa-miR-6801-5p, hsa-miR-3672, hsa-miR-19b-3p,
hsa-miR-4498, hsa-miR-670-3p, hsa-miR-766-3p, hsa-miR-2276-5p, hsa-miR-6752-3p, hsa-miR-556-3p, hsa-miR-548t-3p, hsa-miR-197-3p, hsa-miR-488-3p, hsa-miR-4528, hsa-miR-518a-5p, hsa-miR-663a, hsa-miR-605-5p, hsa-miR-26b-5p, hsa-miR-101-5p, hsa-miR-5591-5p, hsa-miR-5010-3p, hsa-miR-5694, hsa-miR-4641, hsa-miR-7111-3p, hsa-miR-17-3p, hsa-miR-6827-5p, hsa-miR-377-3p, hsa-miR-3120-3p, hsa-miR-26a-1-3p,
hsa-miR-519b-3p, hsa-miR-577, hsa-miR-483-5p, hsa-miR-30c-5p, hsa-miR-4697-3p, hsa-miR-676-5p, hsa-miR-320b, hsa-miR-548b-3p, hsa-miR-3200-5p, hsa-miR-6073, hsa-miR-4695-5p, hsa-miR-5681a, hsa-miR-183-5p, hsa-miR-5006-3p, hsa-miR-4690-3p, hsa-miR-491-5p, hsa-miR-3920, hsa-miR-448, hsa-miR-155-5p, hsa-miR-8055, hsa-miR-190a-3p, hsa-miR-5087, hsa-miR-6513-3p, hsa-miR-4487, hsa-miR-548az-5p,
hsa-miR-548j-3p, hsa-miR-195-5p, hsa-miR-17-5p, hsa-miR-15a-5p, hsa-miR-660-3p, hsa-miR-7978, hsa-miR-7150, hsa-miR-4735-3p, hsa-miR-6875-3p, hsa-miR-92b-3p, hsa-miR-6733-3p, hsa-miR-383-5p, hsa-miR-1303, hsa-miR-10a-5p, hsa-miR-4701-5p, hsa-miR-1909-5p, hsa-miR-302c-3p, hsa-miR-216b-3p, hsa-miR-8061, hsa-miR-4720-5p, hsa-miR-6883-3p, hsa-miR-6727-3p, hsa-miR-320d, hsa-miR-205-5p, hsa-miR-520a-3p,
hsa-miR-20b-5p, hsa-miR-4722-3p, hsa-miR-5588-5p, hsa-miR-3622b-5p, hsa-miR-3155b, hsa-miR-6849-5p, hsa-miR-499a-3p, hsa-miR-221-5p, hsa-miR-6870-5p, hsa-miR-412-3p, hsa-miR-186-5p, hsa-miR-4781-3p, hsa-miR-762, hsa-miR-6782-5p, hsa-miR-4259, hsa-miR-519c-3p, hsa-miR-217-5p, hsa-miR-124-3p, hsa-miR-100-5p, hsa-miR-6734-3p, hsa-miR-6887-3p, hsa-miR-520b-3p, hsa-miR-6821-3p, hsa-miR-6769b-3p, hsa-miR-3124-3p,
hsa-miR-147a, hsa-miR-6515-3p, hsa-miR-4302, hsa-miR-3977, hsa-miR-6072, hsa-miR-6843-3p, hsa-miR-4635, hsa-miR-7155-3p, hsa-miR-30a-5p, hsa-miR-3621, hsa-miR-6730-5p, hsa-miR-4777-3p, hsa-miR-183-3p, hsa-miR-5692a, hsa-miR-874-5p, hsa-miR-4766-5p, hsa-miR-570-3p, hsa-miR-6892-3p, hsa-miR-3936, hsa-miR-1343-5p, hsa-miR-339-5p, hsa-miR-5691, hsa-miR-6838-5p, hsa-miR-29a-3p, hsa-miR-203a-5p,
hsa-miR-4286, hsa-miR-8054, hsa-miR-1236-3p, hsa-miR-134-3p, hsa-miR-5193, hsa-miR-142-3p, hsa-miR-8073, hsa-miR-548s, hsa-miR-224-3p, hsa-miR-548aa, hsa-miR-18b-5p, hsa-miR-6836-3p, hsa-miR-302b-3p, hsa-miR-4435, hsa-miR-6864-5p, hsa-miR-3667-3p, hsa-miR-126-3p, hsa-miR-3152-5p, hsa-miR-7852-3p, hsa-miR-30d-5p, hsa-miR-361-3p, hsa-miR-5590-3p, hsa-miR-6090, hsa-miR-548ah-5p, hsa-miR-7-1-3p,
hsa-miR-3151-5p, hsa-miR-25-3p, hsa-miR-4294, hsa-miR-223-5p, hsa-miR-125b-5p, hsa-miR-200c-3p, hsa-miR-4723-5p, hsa-miR-149-5p, hsa-miR-6855-5p, hsa-miR-6507-5p, hsa-miR-920, hsa-miR-6868-3p, hsa-miR-5680, hsa-miR-335-5p, hsa-miR-1537-5p, hsa-miR-7851-3p, hsa-miR-5587-5p, hsa-miR-4723-3p, hsa-miR-203a-3p, hsa-miR-4664-5p, hsa-miR-526b-3p, hsa-miR-4714-5p, hsa-miR-5692b, hsa-miR-4762-3p, hsa-miR-371b-5p,
hsa-miR-5589-3p, hsa-miR-193b-5p, hsa-miR-6787-5p, hsa-miR-302a-3p, hsa-miR-526b-5p, hsa-miR-6726-5p, hsa-miR-548k, hsa-miR-122-3p, hsa-miR-302d-3p, hsa-miR-129-5p, hsa-miR-3136-3p, hsa-miR-4300, hsa-miR-500b-3p, hsa-miR-588, hsa-miR-335-3p, hsa-miR-1245a, hsa-miR-4447, hsa-miR-548av-3p, hsa-miR-32-3p, hsa-miR-4418, hsa-miR-130b-3p, hsa-miR-411-5p, hsa-miR-3163, hsa-miR-520c-3p, hsa-miR-633,
hsa-miR-6879-3p, hsa-miR-670-5p, hsa-miR-30e-5p, hsa-miR-3184-5p, hsa-miR-1908-5p, hsa-miR-365a-3p, hsa-miR-939-3p, hsa-miR-33a-5p, hsa-miR-548g-3p, hsa-miR-527, hsa-miR-96-5p, hsa-miR-6790-3p, hsa-miR-6814-5p, hsa-miR-8079, hsa-miR-875-5p, hsa-miR-99b-3p, hsa-miR-939-5p, hsa-miR-6829-3p, hsa-miR-6081, hsa-miR-4279, hsa-miR-455-3p, hsa-miR-4755-5p, hsa-miR-6763-5p, hsa-miR-6848-3p, hsa-miR-5011-5p,
hsa-miR-3652, hsa-miR-944, hsa-miR-509-5p, hsa-miR-4718, hsa-miR-616-5p, hsa-miR-4454, hsa-miR-424-5p, hsa-miR-3942-5p, hsa-miR-520f-3p, hsa-miR-5698, hsa-miR-765, hsa-miR-222-3p, hsa-miR-649, hsa-miR-6865-3p, hsa-miR-5584-3p, hsa-miR-139-5p, hsa-miR-6818-5p, hsa-miR-6881-5p, hsa-miR-143-5p, hsa-miR-5692c, hsa-miR-3179, hsa-miR-106b-5p, hsa-miR-6807-3p, hsa-miR-6867-5p, hsa-miR-1199-5p,
hsa-miR-33a-3p, hsa-miR-3121-5p, hsa-miR-4423-3p, hsa-miR-6779-3p, hsa-miR-4751, hsa-miR-4430, hsa-miR-218-5p, hsa-miR-146a-5p, hsa-miR-6806-5p

microRNA set: actin monomer binding (GO:0003785)
